Category: Trafficking: ER/Golgi: Golgi other
Species: Caenorhabditis elegans
Database: WormCat

Genes (21):
- memb-2 (Golgi SNAP receptor complex member 2)
- gly-8 (putative N-acetylgalactosaminyltransferase 8)
- Y47G6A.18 (Golgi phosphoprotein 3 homolog sauron)
- gcc-1 (GRIP domain-containing protein)
- Y57G11C.33 (Ras modification protein ERF4)
- apt-9 (ADP-ribosylation factor-binding protein GGA1)
- golg-5 (Golgin-84)
- Y42H9AR.1 (PDZ GRASP-type domain-containing protein)
- F14E5.2 (Golgi apparatus protein 1 homolog)
- eas-1 (putative Golgi transport protein 1)
- T03F1.12 (Protein SYS1 homolog)
- sqv-7 (UDP-sugar transporter sqv-7)
- golg-4 (GRIP domain-containing protein)
- memb-1 (Golgi SNAP receptor complex member 2 homolog memb-1)
- gos-28 (Golgi SNAP receptor complex member 1)
- gopc-1 (Golgi-associated PDZ and coiled-coil motif-containing protein)
- cee-1 (Get4 family protein)
- F32D8.4 (PIH1 N-terminal domain-containing protein)
- gcc-2 (GRIP and coiled-coil domain-containing protein 2)
- pmr-1 (Calcium-transporting ATPase)
- golg-2 (Golgin subfamily A conserved domain-containing protein)
